GO term: circadian sleep/wake cycle
Species: Bos taurus
Database: Gene Ontology annotations
Description: The cycle from wakefulness through an orderly succession of sleep states and stages that occurs on an approximately 24 hour rhythm.
Identifier: GO:0042745
Parent terms: is a circadian behavior
Child terms with annotated genes: circadian sleep/wake cycle process (2)
Aspect: biological process
Evidence codes: IEA electronic annotation

Genes annotated directly (1):
- BLOC1S6 (biogenesis of lysosomal organelles complex 1 subunit 6): involved in, IEA

Further genes annotated to more specific terms (2):
HCRTR2, PLN
